# SOX11 (SRY-box transcription factor 11)

Organism: Homo sapiens
Source: ChEA3 tissue library, pancreas
Content: genes co-expressed with the factor in samples of this tissue

Co-expressed genes (299):
FREM2 AMOT TUBB2B FBN3 IGF2BP1 SP8 HIC2 AC104131.1 NLGN4X KDM5B SBK1 PRTG SALL1 GPC2 LAMA1 NR6A1 RCOR2 ACVR2B IGDCC3 FIGNL2 COL4A5 KDM6A SLC7A3 MEX3A LRRN1
PURG DPY19L3 ARID3A PCDHB2 COL4A6 CLDN19 LHFPL1 ISX FOXA1 LIN28B ADAMTS19 PCDHB5 CBX2 VANGL2 GATA4 ARID3B KEL SPMIP5 LIN28A LLGL1 TRIM24 HEPH NREP IGLON5 TRIM71
SSC4D ACSS3 PLEKHA8 IGDCC4 DLL1 COL26A1 SALL4 TYRO3 ADAMTS7 TET1 SMIM10L2A VWCE C5 TMEM178A FZD7 FAM171A2 MYCN APOE EMID1 TMEFF1 CECR2 TGIF2 NINL NIPSNAP1 SLITRK2
GLDC PCDHGB4 BRSK1 CPN1 PABPC4L CDH2 ZFP42 MSI1 PLPPR3 FRAS1 MTTP GAL3ST3 RARB DPYSL5 VRTN SPSB4 ADGRL3 MEGF10 TMSB15A RAD1P2 LRP2 CRISPLD1 DNMT3A IPO5P1 QPRT
TEAD2 GTF2IP4 ELAPOR2 CCDC8 B3GALT1 ZNF286A SMTNL2 ZNF738 SERPINF2 FAM131B CDH6 CTNND2 SINHCAF CPXM1 GATA6 RAB11FIP4 POU3F4 GYG2 EFS MYCL SOX4 MACROH2A2 ZMYM3 GFRA1 PRKAB2
SEMA6A AGPAT4 FZD5 PARD6G TSPAN6 MDK CLDN6 SMO GUCA1A MAGED4B PTPN5 GREB1 RHOU CRACD FZD2 DCX PTPN13 NPY1R CADM4 DSC2 IGSF3 MARCKS ARHGAP42P2 ZNF532 SERPINA11
HNRNPA0 TLCD4 PDE11A LRRC4B OTX2 ZNF764 FGFR2 SOX2 SCUBE3 IGF2 CASK CTPS2 NPY5R CRABP1 ANGPT2 AUTS2 BCL7A ADAMTS16 AFF2 ARL5B PLCL1 DBN1 UGT3A1 E2F5 MFAP2
SERINC5 WDR86 SLC2A3 SALL2 AGO1 MEX3B AMHR2 SOX21 YPEL4 PXDN PTPRD PLEKHG4B MYH10 TLN2 KLHL13 PBX2 HOXA1 F2 NRXN3 LAMB1 DIPK2A CAMK2D CRB2 ART5 DPP10
GUCY1A2 SOX1 CCDC60 RP11-344E13.1 ADGRA3 CD276 LIN7A N4BP2 TBX22 ZBTB39 MARCKSL1 ROR2 GPC6 LRP6 ST8SIA2 RP11-350D17.3 PCDHGA11 WASF3 TTC6 TMEM200C RBM46 ANOS1 MSANTD3-TMEFF1 ZNF48 TF
PMEL LYPD6B LRIG3 AASS CADM3 PCDHA10 TIA1 DCAF12L2 TRABD2B GLYATL1 EPHA6 NUAK1 NAALAD2 PCDH19 ARHGAP42 CCNJ LYPD6 HABP2 ZNF711 GRIP1 CCKBR DUSP9 SLC30A10 LRCH2 NEUROG3
CTD-2005D20.1 CTD-2342I9.1 GALNT16 CAVIN4 AC243790.1 SSBP3 IGFBP2 CGN TRPC4 P3H1 GALM GPR50 FBLN1 L1TD1 CXXC4 SHF CELSR2 PTN MOXD1 SMIM10L2B SDK2 TMTC4 PLA2G12B PGM5P4 EFNB3
BDH2 SVOPL SERPINH1 PLCG1 ADGRL2 PAPSS1 HYCC1 HTR1E FARP1 MVB12B KIT HS6ST2 CERS4 GPR161 PRSS12 PRR5-ARHGAP8 RCN2 TTYH1 SERPINF1 APOA1 TSGA10IP VTN RP5-961K14.1 BMF
